# PMC10755185__F6

Organism: Homo sapiens
Source: Harmonizome dataset PFOCR Pathway Figure Associations 2024
Set type: pathway
Association: protein-pathway associations extracted from figures in published literature
Measurement: association by literature curation

Transcriptome Changes and Metabolic Outcomes After Bariatric Surgery in Adults With Obesity and Type 2 Diabetes (Pathway Figure Optical Character Recognition, )

Genes (7):
ADAM10, AGTRAP, APP, BAX, CFI, EPO, NAMPT

Study: PMC10755185
Link: https://pfocr.wikipathways.org/figures/PMC10755185__F6.html
